GO term: tricellular tight junction assembly
Species: Xenopus tropicalis
Database: Gene Ontology annotations
Description: The aggregation, arrangement and bonding together of a set of components to form a tricellular tight junction.
Identifier: GO:1904274
Synonyms: tricellular tight junction formation
Parent terms: is a tight junction assembly
Aspect: biological process
Evidence codes: IBA biological aspect of ancestor

Genes annotated directly (1):
- lsr (lipolysis stimulated lipoprotein receptor): involved in, IBA
